NADP phosphatase activity (GO:0019178)
Mus musculus, miEAA, GO Annotations indirect mature

microRNAs (1):
- mmu-miR-122-5p
